sulfide oxidation
Xenopus laevis, Gene Ontology annotations

The chemical reactions and pathways resulting in the conversion of sufide to sulfite or sulfate.

Identifier: GO:0019418
Synonyms: hydrogen sulfide catabolic process; sulphide oxidation
Parent terms: is a sulfur compound metabolic process
Aspect: biological process
Evidence codes: IEA electronic annotation

Genes annotated directly (1):
- tstd1.S (thiosulfate sulfurtransferase (rhodanese)-like domain containing 1 S homeolog): acts upstream of or within, IEA
